Curated gene-disease associations, DisGeNET
Organism: Homo sapiens

Periodic Alternating Nystagmus: RPGRIP1
Periodic paralysis with later-onset distal motor neuropathy: ATP6, ATP8
Periodic paralysis with transient compartment-like syndrome: CACNA1S
Periodic syndrome: MEFV
Periodontal Diseases: CTSC, PON1
Periodontitis, Acute Nonsuppurative: FGF2
Periodontitis, Aggressive, 1: CTSC
Periodontosis: CTSC
Peripheral Arterial Diseases: BMP8A, BMP2
Peripheral Autonomic Nervous System Diseases: ECE1
Peripheral Demyelinating Neuropathy, Central Dysmyelination, Waardenburg Syndrome, and Hirschsprung Disease: SOX10
Peripheral Vascular Diseases: CYP1A1, DAB2IP
Peripheral demyelinating neuropathy: SOX10, ABHD12
Peripheral dysostosis: PDE4D, PRKAR1A
Peripheral neuropathy with sensorineural hearing impairment syndrome: GJB3
Peripheral resistance to thyroid hormone: THRB
Peritoneal Fibrosis: TGFB1
Peritoneal Sclerosis: TGFB1
Peritonitis: C5, GSK3B, IFNG
Perivascular Epithelioid Cell Neoplasms: NF2
Periventricular Heterotopia, X-Linked: FLNA, NEDD4L, ERMARD
Periventricular gray matter heterotopia: DCHS1, FAT4
Permanent Nystagmus: RPGRIP1
Perniola Krajewska Carnevale syndrome: AHSG, ITGB6
Peroxisomal ACYL-COA oxidase deficiency: ACOX1
Peroxisomal Disorders: HSD17B4, PIPOX
Peroxisomal Dysfunction, General: HSD17B4, PIPOX
Peroxisomal Dysfunction, Multiple: HSD17B4, PIPOX
Peroxisomal Dysfunction, Single: HSD17B4, PIPOX
Peroxisome Biogenesis Disorder, Complementation Group D: CYBB
Peroxisome Proliferation: PEX11A
Perry Syndrome: DCTN1
Persian Gulf Syndrome: PON1
Persistent Fetal Circulation Syndrome: FOXF1, CPS1
Persistent Hyperplastic Primary Vitreous: ATOH7, FZD4
Persistent Hyperplastic Primary Vitreous, Autosomal Recessive: ATOH7
Persistent Mullerian duct syndrome: AMHR2, AMH
Persistent Ostium Primum: MYH6, PQBP1
Persistent Polyclonal B-Cell Lymphocytosis: CARD11
Persistent cloaca: CDX2
